TG(20:2n6/20:1(11Z)/22:6(4Z,7Z,10Z,13Z,16Z,19Z))
Homo sapiens, Harmonizome dataset HMDB Metabolites of Enzymes

Link: http://www.hmdb.ca/metabolites/HMDB53418
Set type: metabolite
Association: protein-metabolite associations by manual literature curation
Measurement: association by literature curation

Genes (34):
APOA1, APOA4, APOA5, APOB, APOC3, APOE, CD36, CEL, CES1, CETP, CPT1A, CPT1B, CPT2, DGAT1, DGAT2, LIPA, LIPC, LIPE, LIPF, LIPG, LPL, MGLL, MOGAT1, MOGAT2, MOGAT3,
MTTP, P4HB, PLB1, PNLIP, PNLIPRP1, PNLIPRP2, PNPLA3, PNPLA4, SLC27A1
